calcium:monoatomic cation antiporter activity involved in regulation of postsynaptic cytosolic calcium ion concentration (GO:1905060)
Mus musculus, miEAA, GO Annotations indirect mature

microRNAs (41):
mmu-let-7b-5p, mmu-miR-1192, mmu-miR-1306-5p, mmu-miR-188-5p, mmu-miR-1942, mmu-miR-2136, mmu-miR-218-5p, mmu-miR-297b-3p, mmu-miR-3065-5p, mmu-miR-3071-5p, mmu-miR-3078-5p, mmu-miR-3097-5p, mmu-miR-329-3p, mmu-miR-344d-3p, mmu-miR-344e-3p, mmu-miR-362-3p, mmu-miR-410-3p, mmu-miR-466a-3p, mmu-miR-466d-3p, mmu-miR-466d-5p, mmu-miR-466e-3p, mmu-miR-466f-3p, mmu-miR-466i-5p, mmu-miR-466k, mmu-miR-466l-5p,
mmu-miR-466n-3p, mmu-miR-466q, mmu-miR-467f, mmu-miR-467g, mmu-miR-495-3p, mmu-miR-5104, mmu-miR-669a-5p, mmu-miR-669c-3p, mmu-miR-669f-3p, mmu-miR-669f-5p, mmu-miR-669l-5p, mmu-miR-669m-3p, mmu-miR-669p-5p, mmu-miR-742-3p, mmu-miR-764-5p, mmu-miR-8103
